# cholesterol catabolic process

Organism: Gallus gallus
Source: Gene Ontology annotations
Aspect: biological process
Evidence codes: IBA biological aspect of ancestor; IEA electronic annotation

The chemical reactions and pathways resulting in the breakdown of cholesterol, cholest-5-en-3 beta-ol, the principal sterol of vertebrates and the precursor of many steroids, including bile acids and steroid hormones.

Genes annotated directly (3):
- CYP27A1 (cytochrome P450 family 27 subfamily A member 1): involved in, IEA
- CYP46A1 (cytochrome P450 family 46 subfamily A member 1): involved in, IEA; IBA
- CYP7A1 (cytochrome P450 family 7 subfamily A member 1): involved in, IEA

Identifier: GO:0006707
Synonyms: cholesterol breakdown; cholesterol catabolism; cholesterol degradation
Parent terms: is a cholesterol metabolic process; is a sterol catabolic process; is a alcohol catabolic process
